# Dorsal premammillary nucleus

Organism: Mus musculus (genes given as human orthologs)
Source: Harmonizome dataset Allen Brain Atlas Adult Mouse Brain Tissue Gene Expression Profiles
Set type: tissue
Association: gene-tissue associations by differential expression of gene across tissues
Measurement: gene expression by in situ hybridization

High expression (617):
DNAJC16, IRGQ, BAG2, LRCH1, HPX, TGFBR1, RNF128, SCN7A, GASK1A, LARS2, RMDN2, CHAF1A, RNF135, ADCYAP1, GTF3C2, RPS23, PRSS50, PCDHGC4, ANKS6, SYCE1, PKP3, RBL1, FKBP6, ARHGAP6, FGF4,
PEX11G, F8, C1orf146, OR51I2, CBY3, ZMYND19, MRGPRE, IL6R, RSPH3, TMPRSS11A, USP29, RAD51B, LIN28B, C9orf40, NUP155, OPTC, SOX11, IL17F, SHISA2, COL19A1, IFIT2, IAH1, ERMARD, IL1RAPL1, AGBL2,
PDILT, SLAMF1, GPR35, CFAP58, METTL22, MBD6, FOXB1, FAM161B, LEPR, SGCZ, PCDH17, CD180, WDR6, MSRB2, URI1, GALNS, COL6A6, DPEP2, MCFD2, CDK20, FOSL2, HDC, GHRHR, UGT1A4, POLR1D,
TEX22, SLC5A12, MTHFD2L, PGM1, PCTP, ADGRE5, MEOX1, IL7R, KCNE3, ATP2C2, GPR174, TNFRSF10A, DAXX, SLC12A4, SPEM2, CRYBG2, INAVA, SEMA4A, ABCC9, PER3, GZMK, SLC16A10, IPO9, KPNA7, INTS3,
GGNBP2, ABTB1, PIK3C2G, CISH, PRPSAP2, GUCD1, VPS52, CPB1, PAM, CCDC8, AKR1B10, PIGL, TOP3A, MAIP1, DTX2, MTX2, HAND1, P2RY14, PFDN5, PLA2G10, IL10RB, SCRG1, TIMP2, GPATCH2, PLAAT1,
WDR55, VPS72, OS9, CST7, PCBD1, AR, FASTKD4, A1BG, FGF20, FGF3, CAPRIN2, IFNLR1, CMIP, PRKACB, NKTR, ANKRD34A, VPS18, ALG5, OR6S1, ITIH1, CCDC138, DNAAF2, CACNA2D1, GLO1, IRF8,
MOGAT2, MAPKAPK5, ACRV1, EBF3, ACTL7B, NXPH1, FTSJ3, TMPRSS6, POU2F2, ZNF362, GNB3, ITGA10, MME, UCK2, HACD1, PPY, OBI1, SGSM1, BSX, HYAL3, MACROH2A1, IGFBPL1, NYAP1, ISL2, ARHGAP27,
CNN1, ZFR, RPS27L, ERG, KANSL3, MOB3A, NOTO, RBBP9, ADCK5, RP1L1, SNCAIP, TDRD7, PIK3IP1, HOXB6, WIF1, DCAF11, UTP14C, CRIP3, PACC1, ETAA1, PHF1, GNB2, PGRMC1, USP22, GNAO1,
HIF1A, AATF, GPX3, FCRLA, CARTPT, KIAA1328, TRIM56, ACP7, JPT1, GATA2, C5orf46, GDPGP1, TAC1, SPMIP8, MKNK1, SMAD2, DENND4B, SELP, TM9SF4, DUSP11, CHAF1B, TRIM71, RPL3L, SYT5, BTBD7,
DHX34, ZNF267, ADM, ACSS1, FBP2, GABRB1, CCDC68, MAPK1IP1L, TEKT4, RAB23, TOB1, TBC1D10C, PLA2G1B, MYBPC2, CHD5, CPNE1, BRCA1, KLHL10, TTC3, CTXN2, REG3G, SYPL2, PSME3, SETD5, GREM1,
PPM1N, PLA2R1, SUFU, PHF13, HDAC11, DPH2, CBLC, PLPP5, EBPL, LRRN4CL, CPA4, SLC39A9, VPS51, TIGD3, AIDA, PLOD2, ZHX2, SLC5A2, ITLN1, CCL2, ZCWPW1, PGM3, ALPG, AADAT, MYOZ1,
NDRG2, GOLGB1, NHLH2, SLC49A4, SLC38A10, TYRP1, ABCA6, BRINP3, LSM14A, DUSP13B, LIN9, UCP1, KATNA1, TTC4, FCER1G, ZSWIM5, SLC7A5, EGF, MPZL2, ZNF658, LGALS3, ZNF91, SPATA4, FOXL1, CD86,
EPS8L1, PNN, CCT4, ADAMTS2, RYR3, FAM114A2, CHD2, CDK18, TCF25, SIGLECL1, ASB4, HOXD10, CALCR, PCSK1N, CHCHD1, RPL12, BYSL, CHRDL1, LRIT1, NAGS, DNER, CNFN, SPTSSA, CST5, MAPKAPK3,
CHRM5, ETNPPL, MKRN1, PEG3, TAGLN2, GPR171, METTL9, KREMEN2, C2orf68, ASB9, CREBZF, ALPK3, ATAT1, RWDD2A, FECH, HP1BP3, CEP41, FGF21, SERPINA12, DRC1, MYH3, AKAP8L, CMKLR2, UBP1, AAMP,
DDX55, MAGEL2, CWC25, PNMA3, RER1, CEBPG, TOX4, KRTCAP2, BLOC1S1, NECAP2, DUSP19, HOXA10, FBXW2, SMPD2, SOCS4, TMEM145, WDR73, CEP15, RPP21, EIF4EBP1, RPL37A, HOOK3, FRAT1, SELPLG, SCG2,
RD3, SEMA4G, PLAGL1, ZNF462, NKAIN2, GPR22, PARVG, TTLL12, CCNC, CLCC1, NLRC3, RTCB, SLC7A10, AGRP, MYO1E, GTF2I, TEAD2, PNLIP, YTHDF2, AARSD1, MS4A7, UBE3A, RNF151, ISM1, CYP1A1,
CALR3, RFX7, CUL7, GIGYF1, NOX4, PMCH, TMEM106C, ST18, AMY2B, MARCO, PLAC1, SLC35E4, ERCC8, CNR2, MAP3K8, TMIE, MYH7, ELL3, GPLD1, PRKX, ODF4, GABRQ, SDF4, SLC9A6, KMT5B,
MINDY1, CROCC, EXOC6, SOD1, ADGB, FHL1, ITIH3, EML6, HGD, CFAP77, XPC, HSD3B7, STX3, SMTNL2, CIRBP, NLRC4, PARD3B, CD200, TMEM175, CDH2, BPI, CALCRL, LANCL1, ERO1A, CEP68,
DEDD, SLA2, SCAMP4, ACIN1, PAPSS1, P4HTM, NPY1R, CAPN9, RPL30, AIMP2, CSMD3, C14orf180, GRB7, SAMHD1, C2orf80, ZC2HC1B, LOC102723903, KCNH8, SLC25A34, CCDC15, RPS10, EID2B, FSCN2, MED28, TMEM184B,
KIF17, MORN4, C20orf141, NXPH2, HSPB7, SMC5, NLGN2, SURF4, SLC35A5, FOXA1, ZMYM3, GPX7, IL22RA1, KRABD3, PLSCR1, ARHGEF10L, FAM76B, BEX4, CMC2, GPC4, SLC5A11, NSUN6, GSTA3, SPZ1, FAM53C,
TCEA2, WEE2, ZFYVE27, GAS2L1, IKZF4, CDHR2, NPDC1, NFIL3, MTIF2, GABRG2, IL20RB, CYBB, MORN3, IGF2R, L3HYPDH, ARL10, CAPNS1, ZNF879, NCAM1, TMEM89, CLSTN2, NUP98, TMPRSS11D, ARG1, TSC22D1,
CIB1, WNT8A, PRMT2, RHBDF1, IQCB1, FBXO17, SBSN, FAH, CPXM1, EXOC3L2, D2HGDH, FBXL13, MOSMO, DOCK7, LOC102723899, YDJC, NSG2, COL4A1, LDOC1, POLA1, C1QTNF6, DDAH2, PI15, L2HGDH, RUFY2,
C2, USP27X, ZCCHC12, LYZL1, SLIT2, C14orf39, MEPCE, PICK1, MGAT1, GLS, SAP130, ZMYM5, EVX1, TSTD1, DLX3, QSOX2, AFM, CCNB1, FLII, ADAMTS1, ITM2A, IFT27, SLC25A38, HSP90B1, GCK,
ADGRG1, SYNGR3, SEC22A, DNAI4, RABL3, TMEM273, ASB1, SETDB2, PDIA2, ZBTB5, SPACA7, RIPPLY3, EFR3B, PAWR, LILRB3, CD300E, LRR1, BRD1, SHKBP1, BDNF, PTPRA, RRH, EFCAB5, DOCK6, GALNT2,
CNPY3, NIPAL4, TNFSF8, STK25, GAST, DNAH1, ST8SIA3, PLA2G12A, MICU2, VPS11, CACNG1, ACER1, YJU2B, TAC3, SKIDA1, VCL, TMEM204

Low expression (654):
RMC1, KLHDC1, OVOS2P, GPBAR1, AK9, PRKD1, OCA2, PRSS46P, GSTK1, FOXI2, CIT, LRRIQ3, POLRMT, TRPA1, NLRP4, USP44, YBX2, ABHD6, CD28, SACK1A, NAA30, CCNE1, VWA3B, CD40LG, NPM3,
SKP2, MMP24, RMDN3, TBC1D30, DEPDC1B, TMEM170A, ASB12, COQ3, RNF182, LMNB1, CFAP45, CTNNA2, STK10, EFR3A, DLGAP3, ZNF688, LIPN, SCFD1, CIP2A, MS4A1, ZNF804A, UROS, PLEKHG4, MYO6, ARL13A,
KDM5C, MRE11, WDR38, CEP76, LPAR3, SLC38A9, CDK5, RTP1, FPGT, CNIH4, NPLOC4, PTCD3, TMEM216, TPPP2, ALOXE3, C16orf46, DPH1, KLK8, EPN3, EXOC2, NEDD1, GEMIN8, ERCC6L2, KCNK6, FAR2,
NOP10, FBXW7, CCT8L2, CDKN2AIP, MFRP, KIF9, LZTS1, JPH1, ST6GALNAC2, NDUFB6, KPNA4, GNAT3, UBE2W, DMXL1, NGF, ABCD2, TLK1, WNK4, ADCY9, TCHHL1, MYF5, BAG5, SNIP1, CCNA1, CALHM4,
PRSS35, CFAP53, GAPDH, ASPRV1, NEB, WDFY2, PTEN, PPIG, ATAD2, GORAB, FBXL15, CKMT2, CDK6, RPF1, TOGARAM1, NUP210L, HKDC1, DCLK1, BMPR1B, KIF11, STARD3, ATP2B1, RNF4, KLF13, GCM1,
ZFP62, KLHL6, DPF3, MRPL3, LMX1A, DDHD2, SHISA6, HOMER3, SLC10A3, AOC2, ARL4D, MUC5B, HOXD3, FCMR, EID2, DDX28, POLI, BSN, CEP295, UPK1A, PSPC1, DNAAF3, SSTR4, PROS1, ATP2B2,
ZNF780A, ZNF8, CCDC87, POLDIP2, SLC17A7, GTSF1L, BOLA1, ERO1B, TBXA2R, SPPL2C, PGP, FAM3B, GPR160, MRPL53, PDZD7, TMEM41A, AMPD1, RIBC1, TSEN54, MAP3K13, FURIN, ASB11, NREP, IL1RAPL2, ANGPTL6,
RNF181, MYSM1, RBP2, MECR, AREL1, EIF1AD, TYW1, HEG1, GPR180, GLCCI1, NUP85, AZIN2, ANKRD12, LATS2, USF3, PHF21A, KLHL40, HEY2, C6orf120, ACE2, H1-2, ZBTB35, SORBS1, TNNT2, KCTD17,
PPP3CC, ITGA5, FDXR, ORC6, RBM26, TPCN1, CYP4A11, SMC1A, SEC14L4, FABP2, TMEM231, HOXB5, SPA17, FGD4, KDM7A, PRKD2, EPC1, RAB7A, DPM1, SLC36A3, DSTYK, LGI1, PDCD10, IL18RAP, MOB3C,
POLR1E, WDR89, ABCA4, NAIF1, NSL1, WASF2, ISG20L2, ARHGEF5, TAX1BP3, LAPTM4B, PARP16, TTI2, TCEANC2, ZSWIM4, YOD1, TEX26, UFM1, TSACC, OIT3, JAGN1, HES2, DDIT4, BDP1, TSPAN5, TRPM1,
MSC, KLF11, CBL, OR6K2, DTNA, LMTK2, XYLB, STAR, NSMCE3, PACRG, CHD9, MYRIP, WDR62, VAMP7, CCL13, PTPRS, RIMKLA, PTPN20, ACTG2, VIRMA, PDCD2L, NIT1, H2BC7, TMED5, ANAPC11,
ATP4B, TTLL4, TAF5L, AOAH, PIGB, HS6ST1, ZNF367, H2BC18, SLC25A40, TRIM37, DGKE, TRIM72, HPS6, GID4, GDNF, KLRG1, DNAJC28, ADGRF3, YRDC, BRDT, LMAN2, TRIOBP, SNTB2, KCNQ3, TMEM151A,
OMD, TFAP2A, ADRA1D, EIF5B, MED12, PGBD5, KIAA1549L, SMTNL1, ITGA8, LCP1, TAF3, RNASE6, PNPLA5, ADCY1, TPGS1, KRT75, DPY19L1, MRPS24, FITM2, NCAPD3, TTC39B, GCDH, TRAPPC1, HAS3, NUP188,
OR10J5, AOC3, ARL14EPL, OTUD4, PSMD12, MRPL44, COL5A1, GATAD2A, PRRT3, C8orf76, PDS5A, HSPBAP1, NAPA, STRA6, EMP2, KCNA1, CBLB, KLF12, MGAT5B, MED16, TEN1, RAB11B, ZDHHC3, DIPK1A, WRN,
FYRD1, ZNF770, KRT4, ASXL1, FBXO47, ROR1, CNNM2, BCL2L15, PRKAG1, BRAP, DUOX1, PATJ, OR56A4, NOX3, SCRN3, FCAMR, UGGT1, PTBP3, SPOUT1, PDE10A, COX20, PRSS56, NCOA1, TLR5, SERTAD2,
SPRY3, NCAPD2, AKAP14, PHOSPHO1, RASGEF1B, CD70, PEX10, LDAF1, SLC6A2, PABPC1L, CFAP69, LBR, RRP9, ANKRD33B, HPGDS, SPOPL, TAMM41, ENTREP2, PCCB, CLDN18, ANKEF1, NRIP3, SAXO6, PHF21B, DRP2,
TMEM71, TENT4B, DDX4, WDR64, QRSL1, CXCR3, PAPLN, TBC1D9, CDYL, RAB33B, ARHGEF37, IFT70B, NPTX1, DDA1, PRRG2, MEIS2, BUD13, KRT35, PDE12, H3C8, DDX54, NETO2, SCAMP2, RNF157, POLG,
KRT15, ZNF668, MMP23B, IER5L, FBXL9P, ZAR1, SPICE1, NOCT, PPARGC1B, GOLGA1, CCDC33, FBXO24, RNF207, OSTF1, RGS7BP, CRACR2A, MTDH, ELOVL2, PSMD6, ATP5MK, DSC1, RUMY1, CCDC110, SYVN1, PATE2,
CXorf65, LOC101928220, BOP1, TBC1D5, BRSK2, GRIA3, GPR150, APBA2, SRGAP2, ZFP69, KCTD18, RP2, SAFB2, SLC39A2, IL13, SCYL3, PRCP, WWP1, SERTAD1, SLC30A3, CHM, TMEM220, TENT4A, RAPGEF1, KCNC3,
RSRC1, WDR76, LOC390937, RAD51C, CSTF1, DIAPH1, PPM1L, CALN1, ANKMY1, GPHB5, SLC25A37, AMTN, CAMK1D, MRGPRX1, RB1CC1, EHD3, CCDC60, TMEM8B, STAP1, MOCS3, PAN2, HFE, CALU, EVPL, MCU,
KCTD6, RHOBTB1, SYNJ2, DCUN1D3, WDR7, PCDHB11, ITPR2, SUPV3L1, THOC2, MIDEAS, POLH, WASHC5, OGDHL, SUPT4H1, PWWP2B, SYDE1, PCNX2, NQO1, MECOM, DHX38, FAM47A, MYRFL, MPV17, COLGALT2, UNC50,
SPIRE1, NT5M, VGLL3, TAS2R4, APOB, ZWILCH, PLAA, ZNF471, ADAD1, JAK2, GUCY1A2, LARS1, TXLNG, POU4F2, CCDC102A, SLAMF6, NAP1L4, CYP2U1, RECQL, RASSF3, LDAH, RPS19BP1, ATP6V0D2, TTC9, ADGRG3,
FOXK1, AK7, PIP5K1C, USP31, PIN1, EIF2AK3, NMNAT1, SCN8A, KCNS2, ZNHIT1, OTOS, MSRB1, TFIP11, ZMAT4, TEX55, CREBBP, LOC100652824, PAQR9, GNPDA2, FAM131B, CACNG3, PC, HDX, PPP4R2, FUT2,
TRIM35, CFAP57, CLSPN, PTN, GRXCR1, RFT1, NCBP1, IMPA1, EIF1AX, RANBP17, TMEM151B, CPAP, NPAS3, LTB, LRCH2, EEPD1, UBE2G1, TWIST1, FHDC1, LRRC39, ZBTB16, HMX2, FRS2, MRPL52, JAK1,
CLEC4M, CCDC174, BCOR, KRT12, CTR9, TOPBP1, XRCC3, TESC, C8A, SLC15A5, COQ6, ADCK2, P3H2, LAMP5, C8B, UVRAG, ZDHHC8, ANKRD13C, TK1, PLEKHO1, PACSIN3, SLC25A13, BRD7, NEK9, RIOX1,
CRLF1, FABP6, PIP4K2C, METTL24, CDK8, INCA1, MSH3, SCUBE2, CRAMP1, RBPJ, PSEN2, CLMP, JAG1, OCEL1, REM1, NIFK, TMEM230, ITSN2, MAGI3, RNASEH2B, TTLL11, MRPL57, ENTPD7, MGST3, PIRT,
NAPSA, SDF2L1, PDE6C, SPATA25
